Organism: Homo sapiens
Source: Probes & Drugs

Targets (4):
- CYP1A2 (cytochrome P450 family 1 subfamily A member 2): biochemical pActivity 4.64
- CYP2C9 (cytochrome P450 family 2 subfamily C member 9): biochemical pActivity 4.77
- CYP3A4 (cytochrome P450 family 3 subfamily A member 4): biochemical pActivity 5.14
- NR1H4 (nuclear receptor subfamily 1 group H member 4): biochemical pActivity 7.06; cellular pActivity 7.17

Compound: GSK-8062
